Organism: Mus musculus
Source: TFLink, small- and large-scale evidence (part 2 of 4)

Targets, continued:
E130114P18Rik, E130116L18Rik, E2f1, E2f2, E2f3, E2f4, E2f5, E2f6, E2f7, E2f8, E4f1, Eaf1, Eaf2, Eapp, Ears2, Ebag9, Ebf1, Ebna1bp2, Ebpl, Ecd, Ece1, Ece2, Ech1, Echdc1, Echdc2,
Echdc3, Echs1, Eci1, Eci2, Ecm1, Ecm2, Ecpas, Ecsit, Ect2, Eda, Edar, Edaradd, Edc3, Edc4, Edem1, Edem2, Edem3, Edf1, Edn3, Ednra, Ednrb, Edrf1, Eea1, Eed, Eef1a1,
Eef1akmt1, Eef1akmt2, Eef1akmt4, Eef1b2, Eef1d, Eef1e1, Eef1g, Eef2, Eef2k, Eef2kmt, Eefsec, Eeig1, Eeig2, Eepd1, Efcab11, Efcab12, Efcab14, Efcab7, Efcab9, Efcc1, Efemp2, Efhb, Efhc1, Efhd2, Efl1,
Efna1, Efna3, Efna4, Efna5, Efnb1, Efnb2, Efnb3, Efr3a, Efs, Eftud2, Egf, Egfem1, Egfl7, Egfl8, Egflam, Egfr, Egln2, Egln3, Egr1, Egr2, Egr3, Ehbp1, Ehd1, Ehd2, Ehd3,
Ehd4, Ehhadh, Ehmt1, Ehmt2, Eid1, Eid2b, Eif1, Eif1a, Eif1ad, Eif1b, Eif2a, Eif2ak1, Eif2ak2, Eif2ak3, Eif2ak4, Eif2b1, Eif2b2, Eif2b3, Eif2b4, Eif2b5, Eif2d, Eif2s1, Eif2s2, Eif2s3x, Eif3a,
Eif3b, Eif3c, Eif3d, Eif3e, Eif3f, Eif3g, Eif3h, Eif3i, Eif3j1, Eif3k, Eif3l, Eif3m, Eif4a1, Eif4a2, Eif4a3, Eif4b, Eif4e, Eif4e2, Eif4ebp2, Eif4enif1, Eif4g1, Eif4g2, Eif4g3, Eif4h, Eif5,
Eif5a, Eif5a2, Eif5b, Eipr1, Elac2, Elapor1, Elavl1, Elavl2, Elavl3, Elavl4, Elf1, Elf2, Elf3, Elf4, Elf5, Elfn1, Elk1, Elk3, Elk4, Ell, Ell2, Ell3, Elmo2, Elmod2, Elmod3,
Eloa, Elob, Eloc, Elof1, Elovl1, Elovl2, Elovl3, Elovl5, Elovl6, Elp1, Elp2, Elp3, Elp4, Elp5, Elp6, Emc1, Emc10, Emc2, Emc3, Emc4, Emc6, Emc7, Emc9, Emd, Eme1,
Eme2, Emg1, Emid1, Emilin1, Eml1, Eml2, Eml3, Eml4, Eml5, Eml6, Emp1, Emp3, Emsy, Emx1, Emx2, En1, En2, Enah, Enc1, Endod1, Endog, Endov, Engase, Enho, Enkd1,
Enkur, Eno1, Eno2, Eno4, Enoph1, Enox1, Enox2, Enpp3, Enpp5, Ensa, Entpd1, Entpd5, Entpd6, Entpd7, Entr1, Entrep1, Entrep2, Entrep3, Eny2, Eogt, Eomes, Ep300, Ep400, Epas1, Epb41,
Epb41l1, Epb41l2, Epb41l3, Epb41l4a, Epb41l4b, Epb41l5, Epb42, Epc1, Epc2, Epcam, Epdr1, Epg5, Epha10, Epha2, Epha3, Epha4, Epha5, Epha6, Epha7, Ephb1, Ephb2, Ephb3, Ephb4, Ephb6, Ephx2,
Epm2aip1, Epn1, Epn2, Epo, Epop, Epor, Eprs1, Eps15l1, Eps8, Eps8l2, Epyc, Eral1, Erap1, Erbb2, Erbb3, Erbb4, Erc1, Ercc1, Ercc2, Ercc3, Ercc4, Ercc5, Ercc6, Ercc6l, Ercc6l2,
Ercc8, Erg, Erg28, Ergic1, Ergic2, Ergic3, Erh, Eri1, Eri2, Eri3, Erich1, Erich2, Erlec1, Erlin1, Ern1, Ero1b, Erp29, Erp44, Errfi1, Esam, Esco2, Esd, Esf1, Espl1, Espn,
Esr1, Esrp1, Esrra, Esrrb, Ess2, Esyt1, Esyt2, Etaa1, Etf1, Etfa, Etfb, Etfbkmt, Etfdh, Etfrf1, Etl4, Etnk1, Etnk2, Ets1, Ets2, Etv1, Etv3, Etv4, Etv5, Etv6, Eva1b,
Evc, Evc2, Evi5, Evi5l, Evl, Ewsr1, Exd1, Exd2, Exo1, Exo5, Exoc1, Exoc1l, Exoc3, Exoc3l4, Exoc4, Exoc5, Exoc6, Exoc7, Exoc8, Exog, Exosc1, Exosc10, Exosc2, Exosc3, Exosc4,
Exosc5, Exosc7, Exosc8, Exosc9, Ext1, Ext2, Extl1, Extl2, Extl3, Eya1, Eya2, Eya3, Eya4, Ezh1, Ezh2, F11r, F2rl1, F2rl2, F3, F8, F830016B08Rik, F830045P16Rik, F8a, Fa2h, Faah,
Faap100, Faap20, Faap24, Fabp5, Fabp7, Fadd, Fads2, Fads6, Faf1, Faf2, Fah, Fahd1, Fahd2a, Faim, Fam107b, Fam110a, Fam110b, Fam111a, Fam114a2, Fam117a, Fam117b, Fam120a, Fam120b, Fam120c, Fam131a,
Fam131b, Fam133b, Fam135a, Fam135b, Fam13a, Fam13b, Fam149b, Fam151b, Fam161a, Fam161b, Fam162a, Fam167a, Fam168a, Fam168b, Fam169a, Fam171a2, Fam171b, Fam174a, Fam178b, Fam181a, Fam181b, Fam184a, Fam185a, Fam187a, Fam187b,
Fam193a, Fam193b, Fam204a, Fam20b, Fam20c, Fam216a, Fam217b, Fam219a, Fam219b, Fam220a, Fam221a, Fam221b, Fam222a, Fam222b, Fam227a, Fam227b, Fam228b, Fam229b, Fam234a, Fam234b, Fam241a, Fam32a, Fam3a, Fam3c, Fam43a,
Fam53a, Fam53b, Fam53c, Fam72a, Fam76a, Fam76b, Fam78a, Fam78b, Fam81a, Fam8a1, Fam90a1b, Fam91a1, Fam98a, Fam98c, Fan1, Fanca, Fancb, Fancc, Fancd2, Fance, Fancf, Fancg, Fanci, Fancl, Fancm,
Fap, Far1, Farp2, Farsa, Farsb, Fasn, Fastk, Fastkd1, Fastkd3, Fastkd5, Fat1, Fat4, Fau, Fbf1, Fbh1, Fbl, Fblim1, Fbln2, Fbln5, Fbn1, Fbn2, Fbrsl1, Fbxl12, Fbxl13, Fbxl14,
Fbxl15, Fbxl16, Fbxl17, Fbxl18, Fbxl19, Fbxl2, Fbxl20, Fbxl21, Fbxl3, Fbxl4, Fbxl5, Fbxl6, Fbxl7, Fbxl9, Fbxo10, Fbxo11, Fbxo16, Fbxo17, Fbxo2, Fbxo21, Fbxo22, Fbxo24, Fbxo25, Fbxo27, Fbxo28,
Fbxo3, Fbxo30, Fbxo31, Fbxo32, Fbxo33, Fbxo36, Fbxo38, Fbxo42, Fbxo44, Fbxo45, Fbxo46, Fbxo47, Fbxo48, Fbxo5, Fbxo6, Fbxo7, Fbxo8, Fbxo9, Fbxw10, Fbxw11, Fbxw17, Fbxw2, Fbxw5, Fbxw7, Fbxw8,
Fbxw9, Fcer1g, Fcf1, Fcho1, Fcho2, Fchsd1, Fchsd2, Fcsk, Fdft1, Fdps, Fdx1, Fdx2, Fdxacb1, Fdxr, Fem1a, Fem1b, Fem1c, Fen1, Fermt2, Ferry3, Fez1, Fezf2, Fgd3, Fgd4, Fgd6,
Fgf10, Fgf12, Fgf14, Fgf15, Fgf18, Fgf20, Fgfr1, Fgfr1op2, Fgfr2, Fgfr4, Fgfrl1, Fggy, Fh1, Fhad1, Fhip1b, Fhip2a, Fhit, Fhl1, Fhl4, Fhod1, Fhod3, Fibcd1, Fibin, Fibp, Ficd,
Fig4, Fign, Fignl1, Filip1, Fimp1, Fip1l1, Fis1, Fitm2, Fiz1, Fkbp10, Fkbp14, Fkbp15, Fkbp1a, Fkbp1b, Fkbp2, Fkbp3, Fkbp4, Fkbp5, Fkbp7, Fkbp8, Fkbp9, Fkbpl, Fkrp, Fktn, Flad1,
Flcn, Fli1, Flii, Flna, Flnb, Flot1, Flot2, Flrt2, Flrt3, Flt1, Flt3l, Flvcr1, Flvcr2, Flywch1, Flywch2, Fmc1, Fmn1, Fmnl1, Fmnl3, Fmo13, Fmr1, Fn3k, Fn3krp, Fnbp1, Fnbp1l,
Fnbp4, Fndc1, Fndc11, Fndc3a, Fndc3b, Fndc3c1, Fndc4, Fndc9, Fnip1, Fnip2, Fnta, Fntb, Focad, Fos, Fosb, Fosl1, Fosl2, Foxa2, Foxa3, Foxb1, Foxc1, Foxc2, Foxd1, Foxj1, Foxj2,
Foxj3, Foxk1, Foxk2, Foxl2, Foxm1, Foxn2, Foxn3, Foxn4, Foxo1, Foxo3, Foxo4, Foxo6, Foxp1, Foxp2, Foxp3, Foxp4, Foxred1, Fpgs, Fpgt, Fra10ac1, Fras1, Frat1, Frat2, Frem1, Frg1,
Frg2f1, Frmd3, Frmd4a, Frmd4b, Frmd5, Frmd6, Frmd8, Frmpd4, Frs2, Frs3, Fry, Fryl, Frzb, Fscn1, Fscn2, Fsd1, Fsip1, Fstl1, Fstl3, Fstl5, Ftl1, Fto, Ftsj1, Ftsj3, Fubp1,
Fubp3, Fuca1, Fuca2, Fundc1, Fundc2, Fuom, Furin, Fus, Fut10, Fut2b, Fut7, Fut8, Fuz, Fv1, Fxn, Fxr1, Fxr2, Fxyd6, Fyco1, Fyn, Fyttd1, Fzd1, Fzd2, Fzd3, Fzd5,
Fzd6, Fzd7, Fzd9, Fzr1, G2e3, G3bp1, G3bp2, G430095P16Rik, G6pc3, G6pdx, Gaa, Gab1, Gab2, Gabarap, Gabarapl1, Gabarapl2, Gabbr1, Gabpa, Gabpb1, Gabpb2, Gabra2, Gabra5, Gabrb2, Gabrg3, Gabrr2,
Gad1, Gad2, Gadd45a, Gadd45b, Gadd45g, Gadd45gip1, Gak, Gal3st3, Galc, Gale, Galk2, Galm, Galns, Galnt10, Galnt16, Galnt17, Galnt18, Galnt4, Galnt7, Galr3, Galt, Gamt, Gan, Ganab, Ganc,
Gap43, Gapdh, Gapvd1, Gar1, Garem1, Garin5a, Garnl3, Garre1, Gars1, Gart, Gas2, Gas2l1, Gas7, Gask1a, Gask1b, Gata4, Gata6, Gatad1, Gatad2a, Gatad2b, Gatc, Gatd1, Gatd3a, Gatm, Gba1,
Gba2, Gbf1, Gbp7, Gbx2, Gca, Gcat, Gcc1, Gcc2, Gcdh, Gcfc2, Gch1, Gck, Gclc, Gclm, Gcn1, Gcnt2, Gcsh, Gdap1, Gdap1l1, Gdap2, Gde1, Gdf1, Gdf11, Gdf6, Gdf9,
Gdi1, Gdi2, Gdpd3, Gdpd5, Gdpgp1, Gem, Gemin2, Gemin4, Gemin5, Gemin6, Gemin7, Gemin8, Gen1, Get1, Get3, Get4, Gfer, Gfi1b, Gfm1, Gfm2, Gfod1, Gfod2, Gfpt1, Gfpt2, Gfra1,
Gfra4, Gfus, Gga1, Gga2, Gga3, Ggact, Ggct, Ggcx, Ggn, Ggnbp1, Ggnbp2, Ggps1, Ggt1, Ggt7, Ghdc, Ghitm, Ghr, Gid4, Gid8, Gigyf2, Gimap4, Gimap6, Gin1, Ginm1, Gins1,
Gins2, Gins3, Gins4, Gipc1, Gipc2, Gipr, Git1, Git2, Gjb6, Gjc1, Gjd3, Gk, Gk5, Gkap1, Gla, Glb1, Glb1l, Glb1l2, Glcci1, Glce, Gldc, Gle1, Glg1, Gli1, Gli2,
Gli3, Glipr1l1, Glipr2, Glis1, Glis2, Glmp, Glod4, Glra1, Glra3, Glrp1, Glrx, Glrx2, Glrx3, Glrx5, Gls, Gls2, Glt1d1, Glt6d2, Glt8d1, Glt8d2, Gltp, Glud1, Glul, Glyr1, Gm10135,
Gm10549, Gm10643, Gm10644, Gm10684, Gm10699, Gm10715, Gm10717, Gm10719, Gm10720, Gm10722, Gm10762, Gm10778, Gm10801, Gm10837, Gm10840, Gm10941, Gm10961, Gm10964, Gm11037, Gm11077, Gm11168, Gm11175, Gm11992, Gm12258, Gm12830,
Gm13199, Gm14325, Gm14410, Gm15446, Gm16223, Gm16253, Gm17324, Gm19426, Gm20390, Gm20403, Gm20422, Gm20431, Gm20441, Gm20449, Gm20458, Gm20503, Gm20518, Gm20521, Gm20532, Gm20661, Gm20695, Gm20708, Gm21411, Gm21738, Gm21974,
Gm21983, Gm21985, Gm21992, Gm26566, Gm266, Gm26920, Gm26938, Gm26965, Gm27029, Gm28036, Gm28042, Gm28043, Gm28044, Gm28047, Gm28051, Gm28539, Gm28557, Gm28778, Gm29394, Gm29427, Gm2a, Gm3086, Gm3604, Gm3625, Gm37240,
Gm37988, Gm42688, Gm42791, Gm42878, Gm42957, Gm43552, Gm43720, Gm43738, Gm44503, Gm4791, Gm49342, Gm49486, Gm5089, Gm5113, Gm5134, Gm5141, Gm527, Gm5444, Gm5464, Gm5468, Gm5475, Gm5617, Gm6569, Gm6658, Gm6899,
Gm7008, Gm8113, Gm8281, Gm973, Gm9776, Gm9903, Gm9918, Gm9922, Gm9925, Gm9936, Gm9955, Gm9958, Gmcl1, Gmds, Gmeb1, Gmeb2, Gmfb, Gmfg, Gmip, Gmnn, Gmppa, Gmppb, Gmpr, Gmps, Gna11,
Gna12, Gna13, Gna15, Gnai1, Gnai2, Gnai3, Gnao1, Gnaq, Gnas, Gnat1, Gnat2, Gnaz, Gnb1, Gnb1l, Gnb2, Gnb3, Gnb4, Gne, Gng12, Gng2, Gng5, Gng7, Gng8, Gnl1, Gnl2,
Gnl3, Gnl3l, Gnpat, Gnpda1, Gnpda2, Gnptab, Gnptg, Gns, Golga1, Golga2, Golga3, Golga4, Golga5, Golga7, Golgb1, Golim4, Golm2, Golph3, Golph3l, Golt1b, Gon4l, Gon7, Gopc, Gorab, Gorasp1,
Gorasp2, Gosr1, Gosr2, Got1, Got2, Gp1bb, Gpaa1, Gpalpp1, Gpam, Gpank1, Gpat3, Gpat4, Gpatch1, Gpatch11, Gpatch2, Gpatch2l, Gpatch3, Gpatch4, Gpatch8, Gpbp1, Gpbp1l1, Gpc1, Gpc2, Gpc3, Gpc4,
Gpc6, Gpcpd1, Gpd1l, Gpd2, Gphn, Gphr, Gpi1, Gpkow, Gpm6b, Gpn1, Gpn2, Gpn3, Gpr107, Gpr108, Gpr137, Gpr137c, Gpr139, Gpr146, Gpr151, Gpr152, Gpr155, Gpr157, Gpr158, Gpr160, Gpr162,
Gpr165, Gpr173, Gpr176, Gpr180, Gpr19, Gpr21, Gpr3, Gpr37, Gpr45, Gpr63, Gpr83, Gprasp1, Gprasp2, Gprasp3, Gprc5c, Gps1, Gps2, Gpsm1, Gpsm2, Gpt2, Gpx1, Gpx3, Gpx7, Gpx8, Gramd1a,
Gramd1b, Gramd2b, Gramd4, Grap2, Grb10, Grb14, Grb2, Grcc10, Greb1l, Grhl2, Grhl3, Grhpr, Gria3, Grid1, Grid2ip, Grifin, Grik4, Grik5, Grin1, Grin2a, Grin2b, Grin2c, Grin3a, Grip1, Gripap1,
Grk4, Grm1, Grm3, Grm8, Grn, Grpel1, Grpel2, Grsf1, Grwd1, Gsap, Gsc, Gsdme, Gse1, Gsk3a, Gsk3b, Gskip, Gspt1, Gss, Gstcd, Gstk1, Gstm1, Gstm4, Gstm5, Gstm7, Gsto1,
Gsto2, Gstp1, Gstt1, Gstt2, Gstt3, Gstz1, Gsx1, Gtf2a1, Gtf2a2, Gtf2b, Gtf2e1, Gtf2e2, Gtf2f1, Gtf2f2, Gtf2h2, Gtf2h3, Gtf2h4, Gtf2h5, Gtf2i, Gtf2ird1, Gtf2ird2, Gtf3a, Gtf3c1, Gtf3c3, Gtf3c4,
Gtf3c5, Gtf3c6, Gtpbp1, Gtpbp10, Gtpbp2, Gtpbp3, Gtpbp4, Gtpbp6, Gtpbp8, Gtse1, Gtsf2, Guca2a, Gucd1, Gucy1a2, Gucy1b1, Gucy2e, Gucy2f, Guf1, Guk1, Gulp1, Gusb, Gxylt1, Gxylt2, Gypa, Gys1,
Gzf1, Gzmk, H13, H1f1, H1f2, H1f3, H1f4, H1f9, H2-K1, H2-M3, H2-T13, H2ac11, H2ac12, H2ac13, H2ac18, H2ac21, H2ac22, H2ac23, H2ac25, H2ac4, H2ac6, H2ac7, H2ac8, H2aj, H2ax,
H2az1, H2az2, H2bc12, H2bc14, H2bc18, H2bc22, H2bc4, H2bc7, H2bc9, H3-3a, H3c1, H3c2, H4c1, H60b, Habp4, Hacd1, Hacd2, Hacd3, Hace1, Hacl1, Hacl2, Hadh, Hadha, Hadhb, Hagh,
Haghl, Hal, Hap1, Hapln2, Hapln4, Harbi1, Hars1, Hars2, Has2, Hat1, Haus1, Haus2, Haus3, Haus4, Haus5, Haus6, Haus7, Haus8, Hax1, Hba-x, Hbp1, Hbs1l, Hc, Hccs, Hcfc1,
Hcfc2, Hcn2, Hcn4, Hcrtr1, Hdac1, Hdac10, Hdac11, Hdac4, Hdac5, Hdac6, Hdac8, Hddc2, Hddc3, Hdgf, Hdgfl2, Hdgfl3, Hdhd2, Hdhd3, Hdhd5, Hdlbp, Hdx, Heatr1, Heatr3, Heatr5b, Heatr6,
Heca, Hectd1, Hectd2, Hectd3, Hectd4, Hecw2, Heg1, Helb, Hells, Helq, Helz, Hemk1, Hemk2, Hepacam2, Hephl1, Herc1, Herc2, Herc3, Herc4, Herpud1, Herpud2, Hes1, Hes5, Hes6, Hexa,
Hexb, Hexd, Hexim1, Hexim2, Hey2, Heyl, Hgfac, Hgh1, Hgs, Hgsnat, Hhat, Hhatl, Hhex, Hibch, Hic2, Hid1, Hif1a, Hif1an, Hif3a, Higd1a, Higd2a, Hikeshi, Hilpda, Hinfp, Hint1,
Hint2, Hint3, Hip1, Hip1r, Hipk1, Hipk2, Hipk3, Hira, Hirip3, Hist1h2ap, Hivep1, Hivep2, Hivep3, Hjurp, Hk1, Hk2, Hlcs, Hlf, Hltf, Hlx, Hmbox1, Hmbs, Hmces, Hmcn1, Hmg20a,
Hmg20b, Hmga1, Hmgb1, Hmgb2, Hmgb3, Hmgcl, Hmgcr, Hmgcs1, Hmgcs2, Hmgn1, Hmgn2, Hmgxb3, Hmgxb4, Hmmr, Hmox1, Hmox2, Hmx1, Hnrnpa0, Hnrnpa1, Hnrnpa2b1, Hnrnpa3, Hnrnpab, Hnrnpc, Hnrnpd, Hnrnpdl,
Hnrnpf, Hnrnph1, Hnrnph2, Hnrnph3, Hnrnpk, Hnrnpl, Hnrnpll, Hnrnpm, Hnrnpr, Hnrnpu, Hnrnpul1, Hnrnpul2, Hoga1, Homer1, Homer3, Homez, Hook1, Hook2, Hook3, Hoxa10, Hoxa3, Hoxa5, Hoxa7, Hoxb2, Hoxb3,
Hoxb4, Hoxb6, Hoxb7, Hoxb9, Hoxc10, Hoxc13, Hoxc4, Hoxc5, Hoxc6, Hoxc9, Hoxd10, Hoxd3, Hoxd8, Hp1bp3, Hpca, Hpcal1, Hpcal4, Hpdl, Hpf1, Hpgd, Hps1, Hps3, Hras, Hrh3, Hrob,
Hs1bp3, Hs2st1, Hs3st1, Hs3st2, Hs3st3a1, Hs3st3b1, Hs3st5, Hs6st1, Hs6st3, Hsbp1, Hscb, Hsd11b2, Hsd17b10, Hsd17b11, Hsd17b12, Hsd17b4, Hsd17b7, Hsd17b8, Hsd3b7, Hsdl1, Hsdl2, Hsf1, Hsf2, Hsf4, Hsf5,
Hsfy2, Hsp90aa1, Hsp90ab1, Hsp90b1, Hspa13, Hspa14, Hspa1a, Hspa1b, Hspa1l, Hspa2, Hspa4, Hspa4l, Hspa5, Hspa8, Hspa9, Hspb1, Hspb6, Hspb8, Hspbap1, Hspbp1, Hspd1, Hspe1, Hspg2, Hsph1, Htatsf1,
Htr1b, Htr1d, Htr6, Htra1, Htra2, Hunk, Hus1, Huwe1, Hvcn1, Hyal1, Hyal2, Hyal3, Hycc1, Hycc2, Hydin, Hyi, Hykk, Hyls1, Hyou1, Hypk, Iah1, Iars1, Iars2, Iba57, Ibtk,
Ica1l, Ice1, Ice2, Icmt, Id2, Id3, Id4, Idh1, Idh2, Idh3a, Idh3b, Idh3g, Idi1, Idnk, Ido1, Ido2, Idua, Ier2, Ier3, Ier5, Ier5l, Iffo1, Iffo2, Ifi30, Ifit2,
Ifitm5, Ifnar1, Ifngr1, Ifngr2, Ifrd1, Ifrd2, Ift122, Ift140, Ift172, Ift20, Ift22, Ift27, Ift38, Ift43, Ift46, Ift52, Ift57, Ift70a1, Ift70a2, Ift74, Ift80, Ift81, Ift88, Iftap, Igbp1,
Igbp1b, Igdcc3, Igf1, Igf2, Igf2bp1, Igf2bp2, Igf2bp3, Igf2r, Igfbp2, Igfbp4, Igfbp5, Igfn1, Ighmbp2, Igsf1, Igsf10, Igsf11, Igsf3, Igsf9, Igsf9b, Ik, Ikbip, Ikbkb, Ikbkg, Ikzf2, Ikzf4,
Ikzf5, Il10ra, Il10rb, Il11ra1, Il18rap, Il1r2, Il1rap, Il1rapl2, Il20rb, Il2ra, Il3ra, Il4i1, Il4ra, Ilf2, Ilf3, Ilk, Ilkap, Ilrun, Immp1l, Immp2l, Immt, Imp3, Imp4, Impa1, Impa2,
Impact, Impdh1, Impdh2, Impg1, Inafm1, Inafm2, Inava, Inca1, Incenp, Inf2, Ing1, Ing2, Ing3, Ing4, Ing5, Inha, Inhba, Inhbc, Inhca, Inip, Inka1, Inka2, Ino80, Ino80b, Ino80c,
Ino80d, Ino80e, Inpp4a, Inpp4b, Inpp5a, Inpp5b, Inpp5e, Inpp5f, Inppl1, Ins1, Insc, Insig1, Insig2, Insl6, Insm1, Insr, Insyn2a, Insyn2b, Ints1, Ints10, Ints11, Ints12, Ints13, Ints14, Ints2,
Ints3, Ints4, Ints5, Ints6, Ints7, Ints8, Ints9, Intu, Invs, Ip6k1, Ip6k2, Ipmk, Ipo11, Ipo13, Ipo4, Ipo5, Ipo7, Ipo8, Ipp, Ippk, Iqcb1, Iqcc, Iqce, Iqcg, Iqch,
Iqck, Iqgap1, Iqgap2, Iqgap3, Iqsec1, Iqub, Irag1, Irak1, Irak1bp1, Irak2, Irak3, Irak4, Ireb2, Irf1, Irf2, Irf2bp1, Irf2bp2, Irf2bpl, Irf3, Irf8, Irf9, Irgq, Irs2, Irs4, Irx1,
Irx5, Isca2, Iscu, Isg20l2, Isl2, Islr, Islr2, Ism1, Isoc1, Isoc2a, Isoc2b, Ist1, Isx, Isy1, Isyna1, Itch, Itfg1, Itga2, Itga2b, Itga3, Itga5, Itga6, Itga9, Itgav, Itgb1,
Itgb1bp1, Itgb3bp, Itgb4, Itgbl1, Itm2b, Itm2c, Itpa, Itpk1, Itpka, Itpkb, Itpkc, Itpr1, Itpr3, Itprid2, Itprip, Itpripl1, Itsn1, Ivd, Ivns1abp, Iws1, Izumo1, Izumo4, Jade1, Jade2, Jag1,
Jag2, Jagn1, Jak1, Jak2, Jakmip1, Jakmip2, Jam2, Jam3, Jarid2, Jazf1, Jdp2, Jkamp, Jmjd1c, Jmjd4, Jmjd6, Jmjd7, Jmjd8, Jmy, Josd2, Jph2, Jph4, Jpt1, Jpt2, Jtb, Junb,
Jup, Kalrn, Kank1, Kank3, Kansl1, Kansl1l, Kansl2, Kansl3, Kantr, Kars1, Kash5, Kat14, Kat2a, Kat2b, Kat5, Kat6a, Kat6b, Kat7, Kat8, Katna1, Katnal1, Katnal2, Katnbl1, Katnip, Kazald1,
Kazn, Kbtbd12, Kbtbd2, Kbtbd3, Kbtbd4, Kbtbd6, Kbtbd7, Kbtbd8, Kcmf1, Kcna3, Kcna6, Kcna7, Kcnab1, Kcnab2, Kcnab3, Kcnb1, Kcnc1, Kcnc3, Kcnd2, Kcnd3, Kcne3, Kcnf1, Kcng1, Kcnh2, Kcnh4,
Kcnip1, Kcnip3, Kcnj10, Kcnj11, Kcnj2, Kcnj3, Kcnj4, Kcnj8, Kcnk10, Kcnk12, Kcnk3, Kcnk5, Kcnmb4, Kcnn1, Kcnn2, Kcnn3, Kcnq3, Kcnq5, Kcp, Kctd1, Kctd10, Kctd12, Kctd12b, Kctd13, Kctd15,
Kctd17, Kctd18, Kctd2, Kctd20, Kctd21, Kctd3, Kctd5, Kctd6, Kctd7, Kctd9, Kdelr1, Kdelr2, Kdm1a, Kdm1b, Kdm2b, Kdm3b, Kdm4a, Kdm4b, Kdm4c, Kdm4d, Kdm5a, Kdm5b, Kdm5c, Kdm6a, Kdm7a,
Kdm8, Kdsr, Kel, Khdc4, Khdrbs1, Khdrbs2, Khdrbs3, Khk, Khsrp, Kiaa0100, Kiaa0895, Kiaa1522, Kidins220, Kif13a, Kif13b, Kif14, Kif15, Kif16b, Kif17, Kif18a, Kif18b, Kif19a, Kif1a, Kif1b, Kif1c,
Kif20a, Kif20b, Kif21a, Kif21b, Kif22, Kif23, Kif24, Kif26b, Kif2a, Kif2c, Kif3a, Kif3b, Kif5b, Kif5c, Kif6, Kif9, Kifbp, Kifc1, Kifc2, Kifc3, Kifc5b, Kin, Kirrel1, Kirrel2, Kirrel3,
Kiss1r, Kit, Kiz, Klc2, Klc4, Klf10, Klf11, Klf13, Klf16, Klf2, Klf3, Klf5, Klf7, Klf9, Klhdc10, Klhdc2, Klhdc4, Klhdc8b, Klhdc9, Klhl10, Klhl11, Klhl12, Klhl13, Klhl14, Klhl15,
Klhl17, Klhl18, Klhl2, Klhl20, Klhl21, Klhl22, Klhl24, Klhl25, Klhl26, Klhl28, Klhl3, Klhl34, Klhl35, Klhl36, Klhl5, Klhl6, Klhl7, Klhl8, Klhl9, Klrg2, Kmt2a, Kmt2b, Kmt2d, Kmt2e, Kmt5a,
Kmt5b, Kmt5c, Knl1, Knop1, Knstrn, Kntc1, Kpna1, Kpna2, Kpna3, Kpna4, Kpna6, Kpnb1, Kprp, Kptn, Krabd3, Krcc1, Kremen1, Kremen2, Kri1, Krit1, Krr1, Krt20, Krt222, Krt5, Krt77,
Krtap10-29, Krtap10-34, Krtap17-1, Krtap3-2, Krtap31-1, Krtap31-3, Krtap5-1, Krtap5-4, Krtcap2, Ksr1, Ksr2, Kti12, Ktn1, Kxd1, Kyat1, Kyat3, Kynu, L1td1, L2hgdh, L3hypdh, L3mbtl1, L3mbtl2, L3mbtl3, L3mbtl4, Lacc1,
Lactb, Lactb2, Lage3, Lama2, Lama4, Lamb1, Lamb2, Lamc1, Lamp1, Lamp2, Lamp5, Lamtor1, Lamtor2, Lamtor3, Lamtor4, Lamtor5, Lancl1, Lancl2, Lap3, Laptm4a, Laptm4b, Large1, Large2, Larp1, Larp1b,
Larp4, Larp4b, Larp7, Lars1, Lars2, Las1l, Lasp1, Lats1, Lats2, Lax1, Layn, Lbh, Lbhd1, Lbp, Lbr, Lca5, Lca5l, Lck, Lclat1, Lcmt1, Lcmt2, Lcor, Lcorl, Lcp1, Ldaf1,
Ldah, Ldb1, Ldha, Ldhb, Ldlr, Ldlrad3, Lef1, Lekr1, Lemd1, Lemd2, Lemd3, Leng8, Leo1, Leprot, Leprotl1, Letm1, Letm2, Letmd1, Lfng, Lgals1, Lgi2, Lgi4, Lgmn, Lgr4, Lgr5,
Lgr6, Lhfpl2, Lhfpl5, Lhfpl7, Lhpp, Lhx2, Lhx5, Lhx6, Lhx9, Lias, Liat1, Lig1, Lig3, Lig4, Lima1, Limch1, Limd1, Limd2, Lime1, Limk1, Limk2, Lims1, Lin28a, Lin28b, Lin37,
Lin52, Lin54, Lin7b, Lin7c, Lin9, Lingo1, Lins1, Lipe, Lipt1, Lipt2, Litaf, Lix1, Lix1l, Llgl1, Llgl2, Llph, Lman1, Lman2, Lman2l, Lmbr1, Lmbr1l, Lmbrd1, Lmbrd2, Lmcd1, Lmf1,
Lmf2, Lmln, Lmna, Lmnb1, Lmnb2, Lmo1, Lmo2, Lmo3, Lmo4, Lmo7, Lmtk2, Lmtk3, Lmx1a, Lnpep, Lnpk, Lnx1, Lnx2, Lonp1, Lonp2, Lonrf1, Lonrf2, Loxl1, Loxl3, Lpar1, Lpar6,
Lpcat1, Lpcat3, Lpcat4, Lpgat1, Lpin1, Lpin2, Lpin3, Lpo, Lpp, Lrat, Lratd1, Lratd2, Lrba, Lrch1, Lrch2, Lrch3, Lrch4, Lrfn1, Lrfn2, Lrfn4, Lrguk, Lrif1, Lrig1, Lrig2, Lrp1,
Lrp10, Lrp12, Lrp1b, Lrp2, Lrp3, Lrp4, Lrp6, Lrp8, Lrpap1, Lrpprc, Lrr1, Lrrc1, Lrrc10b, Lrrc14, Lrrc17, Lrrc18, Lrrc2, Lrrc20, Lrrc23, Lrrc24, Lrrc25, Lrrc27, Lrrc28, Lrrc3, Lrrc34,
Lrrc39, Lrrc4, Lrrc40, Lrrc41, Lrrc42, Lrrc43, Lrrc45, Lrrc46, Lrrc47, Lrrc49, Lrrc4b, Lrrc4c, Lrrc51, Lrrc56, Lrrc57, Lrrc58, Lrrc59, Lrrc61, Lrrc63, Lrrc7, Lrrc73, Lrrc74b, Lrrc75a, Lrrc8a, Lrrc8c,
Lrrc9, Lrrcc1, Lrrfip1, Lrrfip2, Lrriq1, Lrriq3, Lrriq4, Lrrk1, Lrrk2, Lrrn1, Lrrn2, Lrrn3, Lrrn4cl, Lrrtm1, Lrrtm3, Lrrtm4, Lrsam1, Lrwd1, Lsamp, Lsg1, Lsm1, Lsm10, Lsm11, Lsm12, Lsm14a,
Lsm14b, Lsm2, Lsm3, Lsm4, Lsm5, Lsm6, Lsm7, Lsm8, Lsp1, Lsr, Lss, Lta4h, Ltb4r2, Ltbp1, Ltbp4, Ltn1, LTO1, Ltv1, Luc7l, Luc7l2, Luc7l3, Lum, Luzp1, Lvrn, Lxn,
Ly6e, Ly6g5b, Ly6g6c, Ly6g6d, Ly96, Lyar, Lyn, Lynx1, Lypd6, Lypd6b, Lypla1, Lypla2, Lyrm1, Lyrm2, Lyrm4, Lyrm7, Lyset, Lysmd1, Lysmd4, Lyst, Lyzl4, Lyzl6, Lzic, Lztfl1, Lztr1,
Lzts1, Lzts2, Lzts3, M6pr, Mab21l3, Macf1, Macrod1, Macrod2, Macroh2a1, Macroh2a2, Mad1l1, Mad2l1, Mad2l1bp, Mad2l2, Madcam1, Madd, Maea, Maf, Maf1, Mafa, Mafb, Maff, Mafg, Mafk, Mageb3,
Maged1, Maged2, Mageh1, Magel2, Magi1, Magi2, Magi3, Magoh, Magohb, Magt1, Maip1, Mak, Mak16, Malsu1, Malt1, Mamdc4, Maml1, Maml2, Maml3, Mamstr, Man1a, Man1a2, Man1b1, Man1c1, Man2a1,
Man2b1, Man2b2, Manba, Manbal, Manea, Maneal, Manf, Mansc1, Maoa, Map10, Map1a, Map1b, Map1lc3a, Map1lc3b, Map1s, Map2, Map2k1, Map2k2, Map2k3, Map2k4, Map2k5, Map2k6, Map2k7, Map3k1, Map3k10,
Map3k11, Map3k12, Map3k14, Map3k2, Map3k20, Map3k21, Map3k3, Map3k4, Map3k6, Map3k7, Map3k8, Map3k9, Map4, Map4k1, Map4k2, Map4k4, Map6, Map6d1, Map7d1, Map7d2, Map9, Mapda, Mapk1, Mapk10, Mapk11,
Mapk12, Mapk14, Mapk15, Mapk1ip1, Mapk1ip1l, Mapk3, Mapk4, Mapk6, Mapk7, Mapk8, Mapk8ip2, Mapk8ip3, Mapk9, Mapkap1, Mapkapk2, Mapkapk3, Mapkapk5, Mapkbp1, Mapre1, Mapre2, Mapre3, Mapt, Marchf10, Marchf11, Marchf2,
Marchf3, Marchf5, Marchf6, Marchf7, Marchf8, Marcks, Marcksl1, Marf1, Mark1, Mark2, Mark3, Mark4, Mars1, Mars2, Mas1, Maskbp3, Masp1, Mast2, Mast3, Mast4, Mastl, Mat2a, Mat2b, Matcap1, Matk,
Matr3, Mavs, Max, Mbd2, Mbd3, Mbd4, Mbd5, Mbd6, Mbip, Mblac1, Mblac2, Mbnl1, Mbnl2, Mbnl3, Mboat2, Mboat7, Mbp, Mbtd1, Mbtps1, Mbtps2, Mc1r, Mc4r, Mc5r, Mcam, Mcat,
Mcc, Mccc1, Mccc2, Mcf2, Mcf2l, Mcfd2, Mcl1, Mcm10, Mcm2, Mcm3, Mcm3ap, Mcm4, Mcm6, Mcm7, Mcm8, Mcm9, Mcmbp, Mcoln1, Mcph1, Mcrip1, Mcrip2, Mcrs1, Mctp1, Mcts1, Mcts2,
Mcu, Mcub, Mcur1, Mdc1, Mdfi, Mdfic, Mdga1, Mdga2, Mdh1, Mdh2, Mdk, Mdm2, Mdm4, Mdn1, Mdp1, Me1, Me2, Me3, Mea1, Meaf6, Meak7, Mecom, Mecp2, Mecr, Med1,
Med10, Med11, Med12, Med12l, Med13, Med13l, Med14, Med16, Med17, Med18, Med19, Med21, Med22, Med24, Med25, Med26, Med27, Med28, Med31, Med4, Med6, Med7, Med8, Med9, Mef2a,
Mef2b, Mef2c, Mef2d, Megf6, Megf8, Megf9, Mei4, Meig1, Meiob, Meioc, Meiosin, Meis1, Meis2, Meis3, Melk, Meltf, Memo1, Men1, Meox1, Meox2, Mepce, Mesd, Mest, Metap1, Metap1d,
Metap2, Metrn, Metrnl, Mettl13, Mettl14, Mettl15, Mettl16, Mettl17, Mettl18, Mettl2, Mettl21a, Mettl22, Mettl23, Mettl24, Mettl25, Mettl25b, Mettl27, Mettl28, Mettl3, Mettl4, Mettl5, Mettl6, Mettl8, Mettl9, Mex3a,
Mex3b, Mex3c, Mex3d, Mfap1a, Mfap1b, Mfap3, Mfap3l, Mfap4, Mff, Mfge8, Mfhas1, Mfn1, Mfn2, Mfng, Mfsd1, Mfsd11, Mfsd2a, Mfsd2b, Mfsd8, Mga, Mgarp, Mgat1, Mgat2, Mgat4a, Mgat4b,
Mgat5, Mgat5b, Mgme1, Mgrn1, Mgst1, Mgst3, Mia, Mia2, Mia3, Mib1, Mib2, Mical1, Mical2, Micall1, Micall2, Micos10, Micos13, Micu1, Micu2, Micu3, Mid1, Mideas, Midn, Mief1, Mief2,
Mien1, Mier1, Mier3, Mif, Mif4gd, Miga1, Miga2, Miip, Mims1, Mims2, Minar1, Mindy1, Mindy2, Mindy3, Mink1, Minpp1, Mios, Mipep, Mipol1, Mis12, Mis18bp1, Misfa, Mitd1, Mitf, Mixl1,
Mki67, Mkks, Mkln1, Mknk1, Mknk2, Mkrn1, Mkrn2, Mkrn3, Mks1, Mkx, Mlc1, Mlec, Mlf1, Mlf2, Mlh1, Mlh3, Mllt1, Mllt10, Mllt11, Mllt3, Mllt6, Mlst8, Mlx, Mlxip, Mlxipl,
Mlycd, Mmaa, Mmab, Mmachc, Mmadhc, Mmd, Mmd2, Mmel1, Mmgt1, Mmgt2, Mmp11, Mmp12, Mmp14, Mmp16, Mmp17, Mmp2, Mmp23, Mmp24, Mms19, Mms22l, Mmut, Mn1, Mnat1, Mnd1, Mns1,
Mnt, Moap1, Mob1a, Mob1b, Mob2, Mob3a, Mob3b, Mob3c, Mob4, Mobp, Mocs1, Mocs2, Mocs3, Mogat1, Mogs, Mok, Mon1a, Mon1b, Mon2, Morc2a, Morc3, Morc4, Morf4l1, Morf4l2, Morn1

Transcription factor: Prdm13 (PR domain containing 13)
